Relations of Homo sapiens MIR145 in curated interaction databases, through Pathway Commons

MIR145 interacts with ADARB1 (BioGRID) [PMID 28431233]; APOBEC3B (BioGRID) [PMID 28431233]; AQR (BioGRID) [PMID 28431233]; ATF1 (BioGRID) [PMID 28431233]; C1QBP (BioGRID) [PMID 28431233]; DARS1 (BioGRID) [PMID 28431233]; DDX1 (BioGRID) [PMID 28431233]; DDX21 (BioGRID) [PMID 28431233]; DDX3X (BioGRID) [PMID 28431233]; DHX36 (BioGRID) [PMID 28431233]; EIF2AK2 (BioGRID) [PMID 28431233]; EPRS1 (BioGRID) [PMID 28431233]; ERAL1 (BioGRID) [PMID 28431233]; FAM98A (BioGRID) [PMID 28431233]; FUS (BioGRID) [PMID 28431233]; G3BP2 (BioGRID) [PMID 28431233]; HARS2 (BioGRID) [PMID 28431233]; HNRNPA0 (BioGRID) [PMID 28431233]; HNRNPA1 (BioGRID) [PMID 28431233]; HNRNPA2B1 (BioGRID) [PMID 28431233]; HNRNPA3 (BioGRID) [PMID 28431233]; HNRNPF (BioGRID) [PMID 28431233]; HNRNPH1 (BioGRID) [PMID 28431233]; HNRNPH2 (BioGRID) [PMID 28431233]; HNRNPH3 (BioGRID) [PMID 28431233].
MIR145 interacts with HNRNPK (BioGRID) [PMID 28431233]; HNRNPL (BioGRID) [PMID 28431233]; HNRNPM (BioGRID) [PMID 28431233]; HNRNPR (BioGRID) [PMID 28431233]; IARS1 (BioGRID) [PMID 28431233]; IGF2BP1 (BioGRID) [PMID 28431233]; IGF2BP2 (BioGRID) [PMID 28431233]; IGF2BP3 (BioGRID) [PMID 28431233]; KARS1 (BioGRID) [PMID 28431233]; KNOP1 (BioGRID) [PMID 28431233]; LARP6 (BioGRID) [PMID 28431233]; LARP7 (BioGRID) [PMID 28431233]; LIN28A (BioGRID) [PMID 28431233]; LIN28B (BioGRID) [PMID 28431233]; LRPPRC (BioGRID) [PMID 28431233]; MARS1 (BioGRID) [PMID 28431233]; MATR3 (BioGRID) [PMID 28431233]; MSI2 (BioGRID) [PMID 28431233]; NONO (BioGRID) [PMID 28431233]; NUDT16L1 (BioGRID) [PMID 28431233]; NUDT21 (BioGRID) [PMID 28431233]; PDCD11 (BioGRID) [PMID 28431233]; PGAM5 (BioGRID) [PMID 28431233]; PRMT1 (BioGRID) [PMID 28431233]; PTBP1 (BioGRID) [PMID 28431233].
MIR145 interacts with PTBP3 (BioGRID) [PMID 28431233]; PUF60 (BioGRID) [PMID 28431233]; PUM1 (BioGRID) [PMID 28431233]; RARS1 (BioGRID) [PMID 28431233]; RBM14 (BioGRID) [PMID 28431233]; RBM14-RBM4 (BioGRID) [PMID 28431233]; RBM4 (BioGRID) [PMID 28431233]; RTCA (BioGRID) [PMID 28431233]; RTCB (BioGRID) [PMID 28431233]; SF3A1 (BioGRID) [PMID 28431233]; SF3A3 (BioGRID) [PMID 28431233]; SF3B1 (BioGRID) [PMID 28431233]; SF3B2 (BioGRID) [PMID 28431233]; SF3B3 (BioGRID) [PMID 28431233]; SF3B4 (BioGRID) [PMID 28431233]; SFPQ (BioGRID) [PMID 28431233]; SPOUT1 (BioGRID) [PMID 28431233]; STRBP (BioGRID) [PMID 28431233]; SYNCRIP (BioGRID) [PMID 28431233]; TAF15 (BioGRID) [PMID 28431233]; TENT2 (BioGRID) [PMID 28431233]; TIAL1 (BioGRID) [PMID 28431233]; TRA2A (BioGRID) [PMID 28431233]; TRA2B (BioGRID) [PMID 28431233]; U2SURP (BioGRID) [PMID 28431233].
MIR145 interacts with UPF1 (BioGRID) [PMID 28431233]; UTP20 (BioGRID) [PMID 28431233]; YBX1 (BioGRID) [PMID 28431233]; YBX3 (BioGRID) [PMID 28431233]; ZFR (BioGRID) [PMID 28431233]; ZNF346 (BioGRID) [PMID 28431233].